Organism: Homo sapiens
Source: Harmonizome dataset GeneRIF Biological Term Annotations
Set type: biological term
Association: gene-biological term associations from literature-supported statements describing functions of genes
Measurement: association by literature curation

Genes (42):
TP53, ATMIN, MET, ERCC1, BRCA1, ALB, KLK3, DUX4L1, FGF2, ATM, HNF1A, DRD4, EDN1, SPRTN, THOC5, ESR1, BRIP1, ADRB2, NOTCH1, MTOR, KAT7, ZNF582, MRE11, EZH2, COMT,
PLK1, NBN, CXCR4, MMP14, CTCF, CD209, CD46, PCDHA1, NEWENTRY, PUM1, ELL2, BLM, SCN5A, FTO, NOS1AP, MIR34A, XRCC5

Gene set: choice
